microRNA set: regulation of centriole replication (GO:0046599)
Species: Mus musculus
Database: miEAA, GO Annotations indirect mature

microRNAs (7):
- mmu-miR-15a-5p
- mmu-miR-329-3p
- mmu-miR-362-3p
- mmu-miR-466f-3p
- mmu-miR-466i-3p
- mmu-miR-466m-3p
- mmu-miR-466o-3p
